GPR52 (Homo sapiens): relations recorded in curated interaction databases

GPR52 interacts with AGPAT3 (IntAct/BioGRID) [PMID 26186194, 28514442, 33961781]; ALG10 (BioGRID) [PMID 26186194]; ALG3 (BioGRID) [PMID 26186194, 33961781]; ALG8 (IntAct/BioGRID) [PMID 26186194, 28514442]; ARV1 (BioGRID) [PMID 26186194]; ATN1 (IntAct) [PMID 32814053]; CHPT1 (IntAct/BioGRID) [PMID 26186194, 28514442]; EBP (IntAct/BioGRID) [PMID 26186194, 28514442]; EMC10 (BioGRID) [PMID 26186194]; ENTREP3 (BioGRID) [PMID 26186194]; ERMP1 (IntAct/BioGRID) [PMID 26186194, 28514442, 33961781]; FITM2 (IntAct/BioGRID) [PMID 26186194, 28514442, 33961781]; FZD2 (BioGRID) [PMID 26186194, 33961781]; GJA1 (BioGRID) [PMID 26186194]; GPR89A (BioGRID) [PMID 26186194, 33961781]; GPR89B (BioGRID) [PMID 26186194, 33961781]; HNF4A (BIND) [PMID 14988562]; LCLAT1 (BioGRID) [PMID 26186194]; LGALS3 (IntAct/BioGRID) [PMID 26186194, 28514442, 33961781]; LMBR1 (IntAct/BioGRID) [PMID 26186194, 28514442, 33961781]; MBOAT7 (IntAct/BioGRID) [PMID 26186194, 28514442, 33961781]; MSMO1 (BioGRID) [PMID 26186194]; MT-CO1 (BioGRID) [PMID 26186194]; POT1 (IntAct/BioGRID) [PMID 21044950]; REEP5 (BioGRID) [PMID 26186194].
GPR52 interacts with RETREG2 (IntAct/BioGRID) [PMID 28514442, 33961781]; RFT1 (BioGRID) [PMID 26186194]; SIGMAR1 (BioGRID) [PMID 33961781]; SLC4A2 (BioGRID) [PMID 26186194, 33961781]; SURF4 (BioGRID) [PMID 33961781]; SYNGR2 (IntAct/BioGRID) [PMID 26186194, 28514442, 33961781]; TLCD4 (IntAct/BioGRID) [PMID 26186194, 28514442, 33961781]; TMEM126A (BioGRID) [PMID 33961781]; TMEM179B (BioGRID) [PMID 26186194, 33961781]; VKORC1L1 (BioGRID) [PMID 26186194, 33961781]; YIPF3 (BioGRID) [PMID 26186194, 33961781]; YIPF4 (IntAct/BioGRID) [PMID 28514442].